negative regulation of insulin secretion involved in cellular response to glucose stimulus
Mus musculus, miEAA, miRPathDB GO Biological process mature

microRNAs (5):
mmu-miR-378b, mmu-miR-1a-3p, mmu-miR-151-3p, mmu-miR-463-3p, mmu-miR-206-3p
